Organism: Homo sapiens
Source: ChEA3 tissue library, liver
Content: genes co-expressed with the factor in samples of this tissue

Co-expressed genes (300):
ZNF28, FAR2, ZNF737, ZNF677, ZNF286A, ZNF626, ZNF702P, ZNF486, ZNF711, MYEF2, ZNF43, ZFP28, SPTLC2, IGF2BP3, ZNF614, MEX3C, ZFP82, ZDHHC13, SINHCAF, YEATS2, ZNF14, ZNF468, NFE2L3, GNAI3, ZNF518B,
KDM5B, SLC39A10, ZNF732, ZNF649, ZNF85, ELAPOR2, ZNF431, ERMP1, ZNF738, G3BP2, HOOK3, ARID3B, ANKRD50, TET1, AFF2, CEP135, ZNF432, ADAM10, NRAS, GPD2, MYO9A, TPM3, CRISPLD1, ZNF714, CPAP,
UBE2Q2, MTF2, ZNF625, NSMAF, PLEKHA8, GUCA1A, SGTB, SPART, ZNF880, ZNF681, CCNJL, ZNF792, TNIK, ZNF571, FAM174B, KLHL7, ZNF430, ZNF730, RP11-382A20.3, C18orf54, ADAM17, ZNF607, NSUN7, POLR2B, MECOM,
TDP1, APPL1, PAPSS1, LHFPL2, DNAJC10, BNIP3P17, EPB41L3, CDC42, IMPG2, ZNF701, ZNF525, ZNF549, NLGN1, DDHD2, CCNJ, PTTG1IP, SLK, ZNF521, ZNF280C, SLC25A36, ZNF611, PFKP, SPATS2, EXOC1, WDFY1,
HACE1, CCSER1, ZDBF2, SLC4A8, MYO5A, RP11-255H23.2, FAR1, ZNF826P, SUSD1, MAP4K5, IGF2BP2, B4GALT6, SLC25A24, USP25, DIPK1B, LAMC1, CEP350, CDK7, YWHAZ, MTMR2, ZNF816, APAF1, ZSCAN12, CEP170, HDAC2,
ZNF292, STK32B, ZNF124, UBA6, FNBP1L, FLNB, GPBP1, H2BP1, REST, MACIR, TRPC4, RCN2, HMGN1, INPP4B, ARFGEF1, UHRF2, ZNF184, GALNT8, SNX6P1, KIF5B, RP11-460N11.2, ZNF708, FBLIM1, TMEM87B, SMARCA5,
CASP2, DDX50, CDC14A, PCDH10, PIK3C2A, BICD1, LY75, NEDD1, FOCAD, POLI, ZBTB34, TSPYL3, CASP3, PWWP2A, DDX52, TCEAL9, ZNF415, ARPP19, POFUT4, GRK3, FBXL2, CBL, TMEM164, TMF1, VPS35,
NSD1, ZNF841, HYCC1, ENTPD4, ZNF813, GLS, BBX, WDR1, DPY19L3, LRRC1, ZNF391, RAB3D, ZNF354A, PTK2, ZNF678, COG6, SVOPL, MIB1, STARD4, GRIP1, ZRANB3, NIN, RABGAP1, ZNF615, DNAH8,
MED17, PHACTR2, CNTRL, STX3, C4orf46, RP11-313J2.1, CEP85L, NSD3, MAGED2, VANGL1, SLC9A6, APBB1, ESRP1, ZMYM4, CTC-359D24.3, ZNF229, GALNT7, ZNF600, PPP2R3A, ERC2, ZNF134, OVOL1, SKP2, INPP5F, RALGAPB,
LRCH2, ZNF154, RAVER2, SWAP70, THOC2, SANBR, PPP4R1, CNOT2, MAPK1, ZBED4, SRSF12, DNM1L, ZNF667, STEAP1B, LSM11, NOL4L, USP46, SUV39H2, TLN1, WSB1, CBX5, CENPI, CDC50A, ZNF660, RELL1,
NCBP2, MAP9, VPS8, SUCO, DNAJB14, TCERG1, FIP1L1, NRIP1, SLC35F2, MINDY2, B3GALNT1, DHX32, STK39, GULP1, B4GALT4, PSPC1, RC3H2, RCAN3, ESCO1, SEPTIN7, N4BP2, MSANTD3-TMEFF1, CCNG1, RP11-57K17.1, HNRNPC,
COG5, FAM219B, TYRO3, CAND1, SPTLC1, C10orf88, TUT4, ZNF555, STK26, RARB, PPP1R12A, IGF2BP1, ZNF532, RP11-615I2.3, ZNF761, CAPN2, RECQL, FGF16, BTBD10, ZDHHC21, ZNF827, SLC7A11, SCAF8, USP37, GOLM1

Transcription factor: ZNF93 (zinc finger protein 93)
